microRNA set: cell morphogenesis (GO:0000902)
Species: Mus musculus
Database: miEAA, GO Annotations indirect mature

microRNAs (206):
mmu-let-7a-5p, mmu-let-7b-5p, mmu-let-7c-5p, mmu-let-7d-5p, mmu-let-7e-5p, mmu-let-7f-5p, mmu-let-7g-5p, mmu-let-7i-5p, mmu-miR-101c, mmu-miR-106b-5p, mmu-miR-10a-5p, mmu-miR-10b-5p, mmu-miR-1187, mmu-miR-1192, mmu-miR-1195, mmu-miR-1198-5p, mmu-miR-1199-5p, mmu-miR-122-5p, mmu-miR-124-3p, mmu-miR-124-5p, mmu-miR-127-3p, mmu-miR-129-1-3p, mmu-miR-129-2-3p, mmu-miR-129-5p, mmu-miR-130a-3p,
mmu-miR-130b-3p, mmu-miR-132-3p, mmu-miR-133a-3p, mmu-miR-136-5p, mmu-miR-139-5p, mmu-miR-141-3p, mmu-miR-145a-5p, mmu-miR-146a-5p, mmu-miR-149-5p, mmu-miR-155-5p, mmu-miR-15a-5p, mmu-miR-15b-5p, mmu-miR-16-5p, mmu-miR-17-5p, mmu-miR-181a-5p, mmu-miR-181b-5p, mmu-miR-181c-5p, mmu-miR-181d-5p, mmu-miR-1843a-5p, mmu-miR-185-5p, mmu-miR-186-5p, mmu-miR-1894-5p, mmu-miR-1896, mmu-miR-1897-5p, mmu-miR-1903,
mmu-miR-1904, mmu-miR-1907, mmu-miR-190a-5p, mmu-miR-1930-5p, mmu-miR-1941-3p, mmu-miR-1949, mmu-miR-195a-5p, mmu-miR-1960, mmu-miR-1961, mmu-miR-199a-5p, mmu-miR-19b-3p, mmu-miR-1b-5p, mmu-miR-200a-3p, mmu-miR-200b-3p, mmu-miR-200c-3p, mmu-miR-204-5p, mmu-miR-205-5p, mmu-miR-208a-3p, mmu-miR-20a-5p, mmu-miR-210-3p, mmu-miR-212-3p, mmu-miR-2136, mmu-miR-216b-5p, mmu-miR-219a-5p, mmu-miR-21a-5p,
mmu-miR-223-3p, mmu-miR-23a-3p, mmu-miR-23b-3p, mmu-miR-24-3p, mmu-miR-26a-5p, mmu-miR-290a-5p, mmu-miR-292a-5p, mmu-miR-297a-5p, mmu-miR-297b-3p, mmu-miR-297b-5p, mmu-miR-297c-5p, mmu-miR-298-5p, mmu-miR-29b-2-5p, mmu-miR-301a-3p, mmu-miR-301b-3p, mmu-miR-302c-3p, mmu-miR-3057-5p, mmu-miR-3059-5p, mmu-miR-3061-5p, mmu-miR-3063-3p, mmu-miR-3064-5p, mmu-miR-3065-5p, mmu-miR-3074-5p, mmu-miR-3082-3p, mmu-miR-3082-5p,
mmu-miR-3084-3p, mmu-miR-3085-3p, mmu-miR-3088-3p, mmu-miR-3089-5p, mmu-miR-3093-5p, mmu-miR-3098-3p, mmu-miR-3098-5p, mmu-miR-30a-5p, mmu-miR-30c-5p, mmu-miR-30e-5p, mmu-miR-31-5p, mmu-miR-3100-5p, mmu-miR-3102-3p, mmu-miR-3102-5p, mmu-miR-3105-3p, mmu-miR-322-5p, mmu-miR-323-5p, mmu-miR-324-3p, mmu-miR-327, mmu-miR-329-3p, mmu-miR-335-3p, mmu-miR-339-5p, mmu-miR-340-5p, mmu-miR-342-3p, mmu-miR-344d-3p,
mmu-miR-344e-3p, mmu-miR-3473a, mmu-miR-3473c, mmu-miR-34a-5p, mmu-miR-34b-5p, mmu-miR-34c-5p, mmu-miR-3572-3p, mmu-miR-362-3p, mmu-miR-362-5p, mmu-miR-363-5p, mmu-miR-369-3p, mmu-miR-374b-5p, mmu-miR-375-3p, mmu-miR-376c-3p, mmu-miR-377-3p, mmu-miR-3963, mmu-miR-3968, mmu-miR-410-3p, mmu-miR-425-5p, mmu-miR-429-3p, mmu-miR-433-3p, mmu-miR-449a-5p, mmu-miR-449b, mmu-miR-449c-5p, mmu-miR-450b-3p,
mmu-miR-450b-5p, mmu-miR-451a, mmu-miR-466a-3p, mmu-miR-466a-5p, mmu-miR-466d-3p, mmu-miR-466d-5p, mmu-miR-466e-3p, mmu-miR-466e-5p, mmu-miR-466f-3p, mmu-miR-466i-3p, mmu-miR-466i-5p, mmu-miR-466k, mmu-miR-466l-5p, mmu-miR-466n-5p, mmu-miR-466p-5p, mmu-miR-467f, mmu-miR-467g, mmu-miR-495-3p, mmu-miR-497a-5p, mmu-miR-499-5p, mmu-miR-503-5p, mmu-miR-505-5p, mmu-miR-5101, mmu-miR-5104, mmu-miR-5107-5p,
mmu-miR-511-3p, mmu-miR-5135, mmu-miR-539-5p, mmu-miR-541-5p, mmu-miR-543-3p, mmu-miR-544-3p, mmu-miR-546, mmu-miR-574-5p, mmu-miR-590-3p, mmu-miR-590-5p, mmu-miR-669b-5p, mmu-miR-669d-5p, mmu-miR-669f-3p, mmu-miR-675-3p, mmu-miR-686, mmu-miR-687, mmu-miR-692, mmu-miR-706, mmu-miR-709, mmu-miR-712-5p, mmu-miR-721, mmu-miR-758-3p, mmu-miR-759, mmu-miR-764-3p, mmu-miR-7b-5p,
mmu-miR-804, mmu-miR-875-3p, mmu-miR-876-5p, mmu-miR-882, mmu-miR-9-5p, mmu-miR-98-5p
